Organism: Homo sapiens
Source: Harmonizome dataset Reactome Pathways 2024
Set type: pathway
Association: protein-pathway associations from curated pathways
Measurement: association by literature curation

Genes (11):
- CASP8 (caspase 8)
- CFLAR (CASP8 and FADD like apoptosis regulator)
- FADD (Fas associated via death domain)
- FAS (Fas cell surface death receptor)
- FASLG (Fas ligand)
- RIPK1 (receptor interacting serine/threonine kinase 1)
- TNFRSF10A (TNF receptor superfamily member 10a)
- TNFRSF10B (TNF receptor superfamily member 10b)
- TNFSF10 (TNF superfamily member 10)
- TRADD (TNFRSF1A associated via death domain)
- TRAF2 (TNF receptor associated factor 2)

Gene set: CASP8 activity is inhibited
Link: https://reactome.org/PathwayBrowser/#/R-HSA-5218900
